Organism: Xenopus tropicalis
Source: Gene Ontology annotations
Aspect: biological process
Evidence codes: IBA biological aspect of ancestor

Genes annotated directly (2):
- ptger2 (prostaglandin E receptor 2): involved in, IBA
- ptger4 (prostaglandin E receptor 4): involved in, IBA

GO term: cellular response to prostaglandin E stimulus
Any process that results in a change in state or activity of a cell (in terms of movement, secretion, enzyme production, gene expression, etc.) as a result of a prostagladin E stimulus.
Identifier: GO:0071380
Parent terms: is a response to prostaglandin E; is a cellular response to prostaglandin stimulus; is a cellular response to alcohol; is a cellular response to ketone
